Organism: Homo sapiens
Source: Enrichr library Rummagene signatures
Set type: gene sets mined from supplementary tables of open-access papers
Resource: https://rummagene.com/

Labelled up (876):
SARM1, PRRT2, LIMCH1, CORO7, EEF1A2, DDRGK1, SAMD4A, IRX2, AGAP1, PITPNM3, SV2A, FRY, UBE2E3, BMERB1, CADM2, KRTAP5-2, SPRY4, RELL2, HNRNPH3, HS3ST2, SAMD11, PHF24, ENTR1, MAP2, MGAT5,
RNF212, RBFOX3, CNTN1, RHOF, FAM131A, CLDN6, SPCS2, CBS, MYCBP2, CLMP, EEF2, HECTD4, C2CD4C, NADK, NT5DC2, SPHK2, PIAS3, GPRIN3, MAZ, SMIM29, EP300, RPL8, ADAP1, HERC1, PALM2AKAP2,
FSD1, CDH11, CYBA, KRTAP5-10, NR2F2, FIGN, NDUFS1, SIRT3, EMC10, PDE4DIP, TSPAN32, FGF10, CHAC1, SPTBN1, SYNGR3, RAN, PPP2R1A, SC5D, LRRC14, WDR86, FILIP1L, ARHGAP23, STK32A, ATP6V1A, GRIA2,
RNF152, PDXK, AKAP1, FAM168A, NECAP1, BCOR, PUSL1, OGDHL, APOL6, MEGF8, NLGN2, NHERF2, RAB40C, PMF1, ARHGEF25, GPM6A, USP49, ATP13A2, INTS1, PNMA2, MTCL3, FRMD4B, AUTS2, DOCK4, H3-5,
CBLN2, SNX1, TECR, FEZ1, PEX19, TTC9, DIDO1, CIRBP, CLIC1, TBCB, NCAPH2, ZC3HAV1, ADGRL2, LRRTM1, ST3GAL6, ACVR2A, KMO, RBM39, CUX2, CHRM2, BRD9, SLC33A2, MND1, PIK3R2, NISCH,
ALDOC, BCLAF1, ARRB1, GAB4, WDR82, EPHA8, COG4, CELF4, SMAP2, SCAF1, PCDHA4, ANXA2, UBAP2L, RERE, KNOP1, TAF6, MAEA, WRNIP1, GTPBP2, EPHA4, ANP32A, PATZ1, REX1BD, ARHGDIG, SEMA3A,
RNF44, BHLHE41, SMARCAD1, PPM1G, GADD45GIP1, KIRREL3, HDAC5, SSRP1, USF1, ID2, IRAK1, TARS1, RHPN2, ANP32E, AGPAT4, SALL2, IFRD1, NIPAL3, FILIP1, INTS11, CHST2, AKAP8L, SHC3, RAB6B, PTP4A1,
TMEM240, KIF1B, SPATA2L, RASL10A, SOBP, GPC2, PSMC3, ILF3, DHRS3, HHIP, EIF3A, ARPIN, LHFPL6, ZNF512B, RING1, TRAF4, YTHDF3, MZT2B, RUNDC3A, PPDPF, KATNB1, TNFAIP1, SYT6, PPP2R5B, DBNDD2,
MRPL28, AK1, ARHGEF40, TMEM54, PSPC1, PRKAR1B, SEZ6L, HEG1, PRR5, SRA1, MAF, FAAP20, SUSD4, EIF3CL, EFNA1, NSA2, DUSP4, MYO18A, KIF2A, FOXRED1, SLC35E2A, SCD, ARID4A, SAFB2, MVD,
RIMBP2, SH2D3C, AARSD1, CYFIP2, BMP8B, FBXO44, ANP32CP, SEPTIN2, ZFTA, CACNA2D3, BCKDHA, GNG3, FCHSD1, STMN3, PRCC, DACT1, CYGB, RBM4, DRAXIN, SPOCK2, DUSP6, COX7A1, N4BP3, GBP2, TTC9B,
MTMR4, TMEM200C, RNASEH2C, EEF1D, APBA1, MLLT3, SPRED3, APBB3, ZNF202, ASNS, ATP5F1A, LRRC24, BMP8A, TRIM3, NSG2, CADM4, NCBP3, SURF6, CPLX1, PRSS12, PSMC5, DPF2, RNF40, TPM4, DGCR2,
CPEB1, NES, WBP1L, AP5Z1, TMOD1, ICA1, COL2A1, GRIP1, VKORC1, RELN, GLOD4, EIF3L, SARS1, CKAP5, NOS1, TP53INP2, BCL11A, SEPTIN3, PCM1, A4GALT, TUFM, TCF7L2, LUC7L, THYN1, CHURC1-FNTB,
PHOX2A, ARHGEF10L, R3HDM1, VPS26B, CTNND1, CHRM3, DDX3Y, GALNT9, CSDC2, EIF4G3, KPNA2, LDHB, SORBS1, RUSF1, RASGRF1, RWDD2B, SH3BP5, RIT1, LINGO2, PGAM4, SERINC2, CHAT, EEF1A1P5, CAMTA2, PARM1,
KCNIP4, UBA52, FBXO42, ST6GALNAC5, PPFIA3, CCDC136, EEF1A1, VASP, CRMP1, TMEM127, CPXM1, GLRA3, MRPL16, DRD2, ZZEF1, CDKN1B, ZNF580, NOVA1, ECHDC3, AP3D1, GPX1, GRWD1, NANOS3, UBE2O, DNAJB5,
ATXN7L2, CAMK1G, DIXDC1, IER2, HIP1, STUB1, JPT1, TMEM59L, DMAC2, NPY1R, NCAM1, NDRG1, CLASP2, NELL2, PFDN2, LRRC75B, RAC3, UAP1L1, SEMA6A, SFPQ, FAM193A, DCTN1, ABHD17A, PALD1, PTPRF,
APLP2, ARFGAP2, CLTC, AMOTL2, GPI, RBMS1, ANKRD12, EIF4E2, GREB1, GNG4, PRR36, BASP1, GBP3, UNC5C, MRPS18A, IPO9, ADCY1, FADS1, PIANP, NSG1, OPCML, SLC35E2B, PAPPA, TOR1B, EPS8L1,
UNC45A, SLC25A12, SLC4A3, BRF1, LRRC26, DNAJC6, DHX30, SIK3, GREM2, DUSP10, ICAM5, ACAD8, SPSB4, ADD2, CCNDBP1, NCOR1, NAB2, ELMOD1, SLC44A5, IGDCC4, HRK, LAPTM4B, UBXN1, NDUFA9, MZT2A,
RAB30, MAPK8IP1, CEND1, MN1, TPPP, ARHGAP10, LSM14B, PRPF19, ACLY, TAOK2, ARG2, TRAPPC14, HRH3, ASPHD1, DTNA, RGMA, PIRT, CHL1, CNTN4, DAGLB, CD2BP2, SCN3B, ANXA2P2, CREB5, DTX3,
VWA5A, MKRN1, KIF26B, LGI2, NTRK3, ARHGEF12, TSTD1, MCAM, CREG2, NOP53, CMIP, SLC25A23, PCOLCE, MAP4K4, ATP6V0C, POU4F1, YY1AP1, CHGB, PRMT5, IFITM10, PMF1-BGLAP, RUVBL2, RBBP4, ASB2, DIRAS2,
GON4L, SLU7, SNAP25, ATXN7L1, ZNF496, FBXO21, USP22, DTNBP1, NUDT16L1, NWD2, HIC1, CPSF6, PLPP2, ZKSCAN1, GLS2, ATCAY, TBC1D9, NHP2, ENHO, ESRRG, MAPT, TPI1, ID3, HIPK2, CSDE1,
RPL3, BCL2L1, FBXW8, PIWIL2, OXA1L, TMEM9, RFX1, UQCRC1, DDX25, LEFTY2, TRIM67, CCR10, LEO1, GPR12, SREBF1, DICER1, SMARCD1, SDK2, ISYNA1, PTPRT, ZNF668, CYTH2, SMN1, TP53BP1, CNN2,
ABCA7, PAICS, PIGS, CPE, EIF3C, ENSA, PELP1, AP5S1, FAM78B, VGF, YLPM1, MYL6, OCIAD1, CDH18, ENO2, RHPN2P1, PDE4A, ADAMTS18, TSPAN5, PRRC2C, IRF3, UBE2QL1, DLGAP4, EPN1, EZR,
LHX4, SUGP1, STAT3, GBP1, PRDM11, NRSN2, RUBCN, LINGO3, IGFBP5, SON, HELZ2, PPP1R15A, SEZ6L2, STRN4, PRICKLE2, TRPM2, SPOCK1, STMN4, RNF122, KLC1, USP15, NPM1, SNRNP200, LAYN, NFIB,
NDUFS2, APC2, TNNT1, SLC5A7, PALM, MXRA8, DTX1, SUPT5H, VAPA, EPHA5, STAU2, PCIF1, SH2B1, MED24, B3GAT1, GLB1L3, LIX1, NTNG2, GPX3, BCL6, FAM20C, DDX41, TSHZ1, SREBF2, NCDN,
PHF21B, CRIP2, PIGQ, BAZ2B, OPN3, KCTD16, PEG10, SLC18A3, LRRK1, PIK3R1, NUDT14, PGAM1, ZNF618, WDR27, CKB, THOC5, ZFHX2, SYT5, CA10, TCERG1L, CHD5, L3MBTL3, MAP2K1, MIF, SHISA5,
BOK, PINLYP, SMARCA4, ZHX2, CDC42EP1, DSCAM, USP54, P4HTM, AP1G1, GPAT3, HDGFL2, FAM53C, AGFG1, ALDH7A1, SHOX2, PAF1, LDHA, JAM3, RPUSD4, ST3GAL1, GRM8, KCNH8, COXFA4L2, VSX2, PTPN5,
TXNDC11, PGD, NTM, NDUFS5, CNP, PRPF6, NKAIN4, ARID5B, FABP3, LSS, RARB, ZMIZ1, CDH13, NFATC1, MAD2L2, MEF2C, RPL15, SYT17, TTBK2, AGRN, RXRG, ESRRB, SRPRA, MAPK3, RNF214,
IGSF9B, TRIM16, TMEM169, ENO3, YBX1, CASP3, PRPH, SUSD2, GAB2, SCG2, ZNF362, CATSPERZ, MICALL1, CDK5R1, GOT1, IKZF2, YPEL4, AKIP1, ACHE, SIGIRR, SPRED2, CIZ1, PITPNM2, DDAH2, ARHGAP28,
MRPS9, ARID1A, HSPBP1, APBB1, YBX2, DIP2C, EBF1, SYT2, C1QTNF4, PODXL2, PFKM, RPL4, IL31RA, KRTAP5-7, VAMP2, FBXO2, ASGR1, PTPRD, DALRD3, MATK, NAXD, TMEM132B, LIMD2, TLE2, SMARCC2,
ATP5PO, DNMT3A, MKRN4P, MFAP2, ST8SIA1, CTTNBP2NL, SYT3, MYO1C, GTF3C1, THSD7B, KDM5B, TRPS1, CITED2, CA11, CHRM4, LMO4, IRX1, CCDC12, CYB5D2, GABRA5, CHD3, ADORA1, BSN, RPL28, FSTL3,
PPL, MRPS11, CEMIP, DHRS13, CORO1A, FAXC, ANKFY1, EPS15L1, H3-3A, CDH4, SMAD1, NEDD4L, HES6, TRIM16L, WARS1, ECI1, ARHGEF28, NPB, EGLN2, PRKG1, PITPNM1, BRINP1, GMIP, FAT3, PPFIBP1,
RHOC, RAB3A, SPINT2, NREP, RUSC1, KIF26A, RASGEF1B, FOXD1, GPAT2, MEAF6, LRRTM3, FNTB, SLIT3, AHCYL1, FOXO3, AGAP2, OXCT1, IL11, STRIP1, RAB11FIP4, MPST, TRIOBP, INPP5J, SNX22, EGR1,
CHRNA4, DDX19B, NFIC, EMC1, FYRD1, JAM2, BRSK2, SBK1, STX1B, NFX1, SLC7A1, CAMK2N2, SETD5, GID8, PHACTR3, PLEKHA1, PTGES3L-AARSD1, DDA1, RDH13, FASN, HNRNPH1, COA7, MPDU1, MAP7D1, BAIAP2L2,
NXPH1, CCDC28B, PAPSS1, DPYSL4, PRLHR, CCNY, LRRTM2, CHMP2A, ERGIC3, PLEKHB2, ABLIM1, PSD3, EIF4G1, PLEKHG6, PCDHGB6, DPYSL5, PCDH9, ARID5A, TPM3, SMN2, SORL1, MED8, CLSTN2, MAML3, HTR7,
BCL11B, RCOR2, GAPDH, TRIM41, FAM219A, ARHGEF2, MOAP1, TOP1, SHMT2, KNDC1, CRACR2B, KREMEN2, CHST8, UBR4, ROBO1, BBLN, CAMTA1, FAT1, GSK3A, PPT1, CASC3, PDE4C, LMO3, CLIP3, VWA1,
ANKRD11

Gene set: PMC9574418-mmc6.xlsx-d28 K01 K02 Vs WT up-ENSEMBL Id
Study: PMC9574418
